LGALS9 (Homo sapiens): relations recorded in curated interaction databases

LGALS9 interacts with AAAS (BioGRID) [PMID 31995728]; ABCA2 (BioGRID) [PMID 33961781]; ABCB1 (BioGRID) [PMID 31995728]; ABCB7 (BioGRID) [PMID 31995728]; ABCC1 (BioGRID) [PMID 31995728, 33961781]; ABCC2 (BioGRID) [PMID 33961781]; ABCC4 (BioGRID) [PMID 33961781]; ABCC5 (BioGRID) [PMID 33961781]; ACACA (BioGRID) [PMID 31995728]; ACAT1 (BioGRID) [PMID 31995728]; ACLY (BioGRID) [PMID 31995728]; ACP2 (IntAct/BioGRID) [PMID 28514442]; ACTA1 (BioGRID) [PMID 31995728]; ACTB (BioGRID) [PMID 31995728]; ACTN1 (BioGRID) [PMID 31995728]; ACTN4 (BioGRID) [PMID 31995728]; ADAR (BioGRID) [PMID 31995728]; AHCY (BioGRID) [PMID 31995728]; ALCAM (IntAct/BioGRID) [PMID 26186194, 28514442, 31995728, 33961781]; ALDH18A1 (BioGRID) [PMID 31995728]; ALDOA (BioGRID) [PMID 31995728]; ANO6 (BioGRID) [PMID 33961781]; ANXA11 (BioGRID) [PMID 31995728]; ANXA7 (BioGRID) [PMID 31995728]; ARL8B (BioGRID) [PMID 31995728].
LGALS9 interacts with ASCC3 (BioGRID) [PMID 31995728]; ASNS (BioGRID) [PMID 31995728]; ATAD3B (BioGRID) [PMID 31995728]; ATF1 (BioGRID) [PMID 31995728]; ATG16L1 (BioGRID) [PMID 30196744]; ATG9A (IntAct/BioGRID) [PMID 26186194, 28514442, 31995728, 33961781]; ATL3 (BioGRID) [PMID 31995728]; ATP11C (IntAct/BioGRID) [PMID 26186194, 28514442]; ATP13A3 (IntAct/BioGRID) [PMID 26186194, 28514442, 33961781]; ATP1A1 (BioGRID) [PMID 31995728]; ATP1B1 (BioGRID) [PMID 31995728]; ATP1B3 (BioGRID) [PMID 31995728]; ATP2B1 (BioGRID) [PMID 33961781]; ATP2B4 (IntAct/BioGRID) [PMID 26186194, 28514442, 33961781]; ATP5F1A (BioGRID) [PMID 31995728]; ATP5F1B (BioGRID) [PMID 31995728]; ATP5F1C (BioGRID) [PMID 31995728]; ATP5PO (BioGRID) [PMID 31995728]; ATP6V0A1 (BioGRID) [PMID 31995728]; ATP6V0A2 (BioGRID) [PMID 31995728]; ATP6V1A (BioGRID) [PMID 31995728]; ATP6V1B2 (BioGRID) [PMID 31995728]; ATP6V1E1 (BioGRID) [PMID 31995728]; ATP7A (BioGRID) [PMID 26186194]; BAZ1B (BioGRID) [PMID 31995728].
LGALS9 interacts with BCAP31 (BioGRID) [PMID 31995728]; BRAF (BioGRID) [PMID 26186194, 28514442, 33961781]; BRIX1 (BioGRID) [PMID 31995728]; BSG (BioGRID) [PMID 31995728]; C1QBP (BioGRID) [PMID 31995728]; C2CD5 (IntAct/BioGRID) [PMID 26186194, 28514442, 33961781]; CACYBP (BioGRID) [PMID 31995728]; CAD (BioGRID) [PMID 31995728]; CAND1 (BioGRID) [PMID 31995728]; CANX (BioGRID) [PMID 31995728]; CAPRIN1 (BioGRID) [PMID 31995728]; CARM1 (BioGRID) [PMID 31995728]; CASK (BioGRID) [PMID 31995728]; CAV1 (BioGRID) [PMID 31995728]; CCT3 (BioGRID) [PMID 31995728]; CCT4 (BioGRID) [PMID 31995728]; CCT6A (BioGRID) [PMID 31995728]; CCT7 (BioGRID) [PMID 31995728]; CCT8 (BioGRID) [PMID 31995728]; CD109 (IntAct/BioGRID) [PMID 26186194, 28514442, 33961781]; CD276 (IntAct/BioGRID) [PMID 28514442]; CD44 (BioGRID) [PMID 33961781]; CD47 (IntAct/BioGRID) [PMID 26186194, 28514442, 31995728, 33961781]; CD58 (IntAct/BioGRID) [PMID 26186194, 28514442, 33961781]; CD63 (IntAct/BioGRID) [PMID 26186194, 28514442, 33961781].
LGALS9 interacts with CDH2 (BioGRID) [PMID 31995728]; CDIPT (BioGRID) [PMID 31995728]; CFTR (IntAct) [PMID 35156780]; CGAS (BioGRID) [PMID 30471916]; CHORDC1 (BioGRID) [PMID 31995728]; CKB (BioGRID) [PMID 31995728]; CLCN3 (IntAct/BioGRID) [PMID 26186194, 28514442, 33961781]; CLGN (BioGRID) [PMID 31995728]; CLN3 (BioGRID) [PMID 33961781]; CLTC (BioGRID) [PMID 31995728]; CNNM4 (BioGRID) [PMID 31995728]; CNOT1 (BioGRID) [PMID 31995728]; COLEC12 (IntAct/BioGRID) [PMID 26186194, 28514442, 33961781]; COPA (BioGRID) [PMID 31995728]; COPB1 (BioGRID) [PMID 31995728]; CPOX (BioGRID) [PMID 31995728]; CSPG4 (IntAct/BioGRID) [PMID 26186194, 28514442, 33961781]; CSTB (BioGRID) [PMID 31995728]; CTNNB1 (BioGRID) [PMID 17353931, 31995728]; CTNND1 (BioGRID) [PMID 31995728]; CYB5R3 (BioGRID) [PMID 31995728]; CYFIP1 (BioGRID) [PMID 31995728]; DAG1 (IntAct/BioGRID) [PMID 26186194, 28514442, 33961781]; DARS1 (BioGRID) [PMID 31995728]; DAZAP2 (IntAct/BioGRID) [PMID 32296183].
LGALS9 interacts with DDOST (BioGRID) [PMID 31995728]; DDX1 (BioGRID) [PMID 31995728]; DDX17 (BioGRID) [PMID 31995728]; DDX27 (BioGRID) [PMID 31995728]; DDX47 (BioGRID) [PMID 31995728]; DDX5 (BioGRID) [PMID 31995728]; DEK (BioGRID) [PMID 31995728]; DERL1 (BioGRID) [PMID 31995728]; DHCR7 (BioGRID) [PMID 31995728]; DHX9 (BioGRID) [PMID 31995728]; DLAT (BioGRID) [PMID 31995728]; DNAJA1 (BioGRID) [PMID 31995728]; DNAJA3 (BioGRID) [PMID 31995728]; DNAJC13 (BioGRID) [PMID 33961781]; DYNC1H1 (BioGRID) [PMID 31995728]; ECE1 (IntAct/BioGRID) [PMID 28514442, 33961781]; EEF1A1 (BioGRID) [PMID 31995728]; EEF1B2 (BioGRID) [PMID 31995728]; EEF1D (BioGRID) [PMID 31995728]; EEF1G (BioGRID) [PMID 31995728]; EEF2 (BioGRID) [PMID 31995728]; EFTUD2 (BioGRID) [PMID 31995728]; EIF2S1 (BioGRID) [PMID 31995728]; EIF2S3 (BioGRID) [PMID 31995728]; EIF3B (BioGRID) [PMID 31995728].
LGALS9 interacts with EIF3C (BioGRID) [PMID 31995728]; EIF3E (BioGRID) [PMID 31995728]; EIF3L (BioGRID) [PMID 31995728]; EIF4A1 (BioGRID) [PMID 31995728]; EIF4A3 (BioGRID) [PMID 31995728]; EIF5A (BioGRID) [PMID 31995728]; EMD (BioGRID) [PMID 31995728]; ENPP1 (BioGRID) [PMID 31995728]; ENPP4 (IntAct/BioGRID) [PMID 26186194, 28514442, 33961781]; EPB41L2 (BioGRID) [PMID 31995728]; EPRS1 (BioGRID) [PMID 31995728]; ESYT1 (BioGRID) [PMID 31995728]; EZR (BioGRID) [PMID 31995728]; FAM98A (BioGRID) [PMID 31995728]; FARSA (BioGRID) [PMID 31995728]; FARSB (BioGRID) [PMID 31995728]; FASN (BioGRID) [PMID 31995728]; FBL (BioGRID) [PMID 31995728]; FBLN1 (IntAct/BioGRID) [PMID 26186194, 28514442, 33961781]; FHL1 (BioGRID) [PMID 31995728]; FKBP4 (BioGRID) [PMID 31995728]; FLNA (BioGRID) [PMID 31995728]; FLNB (BioGRID) [PMID 31995728]; FLNC (BioGRID) [PMID 31995728]; FLOT1 (BioGRID) [PMID 31995728].
LGALS9 interacts with FLOT2 (BioGRID) [PMID 31995728]; FN1 (IntAct/BioGRID) [PMID 26186194, 28514442, 33961781]; FUBP3 (BioGRID) [PMID 31995728]; FUS (BioGRID) [PMID 31995728]; G3BP1 (BioGRID) [PMID 31995728]; GADL1 (BioGRID) [PMID 31995728]; GANAB (BioGRID) [PMID 31995728]; GAPDH (BioGRID) [PMID 31995728]; GART (BioGRID) [PMID 31995728]; GDI2 (BioGRID) [PMID 31995728]; GFM1 (BioGRID) [PMID 31995728]; GNA11 (BioGRID) [PMID 31995728]; GNAI3 (BioGRID) [PMID 31995728]; GNAS (BioGRID) [PMID 31995728]; GNB2 (BioGRID) [PMID 31995728]; GNL3 (BioGRID) [PMID 31995728]; GOLGA2 (BioGRID) [PMID 31995728]; GOLGB1 (BioGRID) [PMID 31995728]; GPR50 (BioGRID) [PMID 31995728]; GTPBP10 (BioGRID) [PMID 31995728]; GTPBP4 (BioGRID) [PMID 31995728]; H1-2 (BioGRID) [PMID 31995728]; H2AC14 (BioGRID) [PMID 31995728]; H2AZ2 (BioGRID) [PMID 31995728]; H2BC15 (BioGRID) [PMID 31995728].
LGALS9 interacts with H2BC21 (BioGRID) [PMID 31995728]; H3-7 (BioGRID) [PMID 31995728]; H4C1 (BioGRID) [PMID 31995728]; H4C11 (BioGRID) [PMID 31995728]; H4C12 (BioGRID) [PMID 31995728]; H4C13 (BioGRID) [PMID 31995728]; H4C14 (BioGRID) [PMID 31995728]; H4C15 (BioGRID) [PMID 31995728]; H4C16 (BioGRID) [PMID 31995728]; H4C2 (BioGRID) [PMID 31995728]; H4C3 (BioGRID) [PMID 31995728]; H4C4 (BioGRID) [PMID 31995728]; H4C5 (BioGRID) [PMID 31995728]; H4C6 (BioGRID) [PMID 31995728]; H4C8 (BioGRID) [PMID 31995728]; H4C9 (BioGRID) [PMID 31995728]; HACD3 (BioGRID) [PMID 31995728]; HCCS (BioGRID) [PMID 31995728]; HDHD3 (BioGRID) [PMID 31995728]; HDHD5 (BioGRID) [PMID 31995728]; HEATR1 (BioGRID) [PMID 31995728]; HGS (BioGRID) [PMID 31995728]; HK1 (BioGRID) [PMID 31995728]; HM13 (BioGRID) [PMID 31995728]; HMOX2 (BioGRID) [PMID 31995728].
LGALS9 interacts with HNRNPA1 (BioGRID) [PMID 31995728]; HNRNPA2B1 (BioGRID) [PMID 31995728]; HNRNPA3 (BioGRID) [PMID 31995728]; HNRNPAB (BioGRID) [PMID 31995728]; HNRNPD (BioGRID) [PMID 31995728]; HNRNPH3 (BioGRID) [PMID 31995728]; HNRNPK (BioGRID) [PMID 31995728]; HNRNPM (BioGRID) [PMID 31995728]; HNRNPU (BioGRID) [PMID 31995728]; HPRT1 (BioGRID) [PMID 31995728]; HSD17B10 (BioGRID) [PMID 31995728]; HSD17B12 (BioGRID) [PMID 31995728]; HSP90AA1 (BioGRID) [PMID 31995728]; HSP90AB1 (BioGRID) [PMID 31995728]; HSP90B1 (BioGRID) [PMID 31995728]; HSPA5 (BioGRID) [PMID 31995728]; HSPA8 (BioGRID) [PMID 31995728]; HSPA9 (BioGRID) [PMID 31995728]; HSPD1 (BioGRID) [PMID 31995728]; HYOU1 (BioGRID) [PMID 31995728]; IARS1 (BioGRID) [PMID 31995728]; IDH3B (BioGRID) [PMID 31995728]; IFNA5 (BioGRID) [PMID 33961781]; IGF2BP1 (BioGRID) [PMID 31995728]; IGF2BP3 (BioGRID) [PMID 31995728].
LGALS9 interacts with IGSF3 (IntAct/BioGRID) [PMID 26186194, 28514442, 33961781]; ILF3 (BioGRID) [PMID 31995728]; IMMT (BioGRID) [PMID 31995728]; IMPDH2 (BioGRID) [PMID 31995728]; INSR (BioGRID) [PMID 31995728, 33961781]; IPO5 (BioGRID) [PMID 31995728]; IPO7 (BioGRID) [PMID 31995728]; IQGAP1 (BioGRID) [PMID 31995728]; IRS4 (BioGRID) [PMID 31995728]; ISOC2 (BioGRID) [PMID 31995728]; ITGA4 (IntAct/BioGRID) [PMID 26186194, 28514442, 33961781]; ITGA5 (BioGRID) [PMID 33961781]; ITGB1 (IntAct/BioGRID) [PMID 26186194, 28514442, 31995728]; JUP (BioGRID) [PMID 17353931, 31995728]; KCNN4 (BioGRID) [PMID 33961781]; KDELR1 (BioGRID) [PMID 31995728]; KHDRBS1 (BioGRID) [PMID 31995728]; KHSRP (BioGRID) [PMID 31995728]; KIAA0319L (IntAct/BioGRID) [PMID 26186194, 28514442, 33961781]; KIAA1549 (IntAct/BioGRID) [PMID 26186194, 28514442, 33961781]; KIDINS220 (BioGRID) [PMID 31995728]; KPNA2 (BioGRID) [PMID 31995728]; KPNB1 (BioGRID) [PMID 31995728]; KRTAP6-3 (BioGRID) [PMID 32296183]; KTN1 (BioGRID) [PMID 31995728].
LGALS9 interacts with LAMA1 (IntAct/BioGRID) [PMID 26186194, 28514442, 33961781]; LAMA4 (IntAct/BioGRID) [PMID 26186194, 28514442, 33961781]; LAMB1 (IntAct/BioGRID) [PMID 26186194, 28514442, 33961781]; LAMC1 (BioGRID) [PMID 33961781]; LAMP1 (BioGRID) [PMID 31995728]; LAMP2 (BioGRID) [PMID 31995728]; LAMTOR1 (BioGRID) [PMID 31995728]; LAMTOR3 (BioGRID) [PMID 31995728]; LAS1L (BioGRID) [PMID 31995728]; LBR (BioGRID) [PMID 31995728]; LDHA (BioGRID) [PMID 31995728]; LDHB (BioGRID) [PMID 31995728]; LGALS3 (IntAct/BioGRID) [PMID 26186194, 28514442, 33961781]; LGALS8 (BioGRID) [PMID 33961781]; LGALS9B (IntAct/BioGRID) [PMID 26186194, 28514442, 33961781]; LGALS9C (IntAct/BioGRID) [PMID 26186194, 28514442, 33961781]; LMAN2 (BioGRID) [PMID 31995728]; LMNB1 (BioGRID) [PMID 31995728]; LNPEP (IntAct/BioGRID) [PMID 26186194, 28514442, 33961781]; LPAR2 (BioGRID) [PMID 33961781]; LRP1 (IntAct/BioGRID) [PMID 28514442]; LRRC8A (BioGRID) [PMID 31995728]; LUM (BioGRID) [PMID 26186194]; MACROH2A1 (BioGRID) [PMID 31995728]; MAN2B1 (IntAct/BioGRID) [PMID 26186194, 28514442, 33961781].
LGALS9 interacts with MAP3K7 (BioGRID) [PMID 31995728]; MARS1 (BioGRID) [PMID 31995728]; MCCC1 (BioGRID) [PMID 31995728]; MCTS1 (BioGRID) [PMID 31995728]; MDN1 (BioGRID) [PMID 31995728]; MET (IntAct/BioGRID) [PMID 26186194, 28514442, 33961781]; MFAP3 (IntAct/BioGRID) [PMID 26186194, 28514442, 33961781]; MGST3 (BioGRID) [PMID 31995728]; MPDU1 (BioGRID) [PMID 31995728]; MPZL1 (IntAct/BioGRID) [PMID 26186194, 28514442, 33961781]; MRC2 (IntAct/BioGRID) [PMID 26186194, 28514442, 33961781]; MRPL16 (BioGRID) [PMID 31995728]; MT-CO2 (BioGRID) [PMID 31995728]; MTCH2 (BioGRID) [PMID 31995728]; MTHFD1L (BioGRID) [PMID 31995728]; MYBBP1A (BioGRID) [PMID 31995728]; MYH10 (BioGRID) [PMID 31995728]; MYH9 (BioGRID) [PMID 31995728]; MYL6 (BioGRID) [PMID 31995728]; MYO1D (BioGRID) [PMID 31995728]; NAGLU (IntAct/BioGRID) [PMID 26186194, 28514442, 33961781]; NAP1L1 (BioGRID) [PMID 31995728]; NCAPD2 (BioGRID) [PMID 31995728]; NCAPG (BioGRID) [PMID 31995728]; NCL (BioGRID) [PMID 31995728].
LGALS9 interacts with NCR3LG1 (BioGRID) [PMID 26186194]; NCSTN (BioGRID) [PMID 31995728]; NDUFA10 (BioGRID) [PMID 31995728]; NHERF2 (IntAct/BioGRID) [PMID 26186194, 28514442, 33961781]; NID1 (IntAct/BioGRID) [PMID 28514442, 33961781]; NID2 (IntAct/BioGRID) [PMID 26186194, 28514442, 33961781]; NME1 (BioGRID) [PMID 31995728]; NOC2L (BioGRID) [PMID 31995728]; NOL11 (BioGRID) [PMID 31995728]; NOL9 (BioGRID) [PMID 31995728]; NONO (BioGRID) [PMID 31995728]; NOP56 (BioGRID) [PMID 31995728]; NOP58 (BioGRID) [PMID 31995728]; NPC1 (BioGRID) [PMID 31995728]; NPTN (BioGRID) [PMID 33961781]; NR2C2 (BioGRID) [PMID 30463901]; NSF (BioGRID) [PMID 31995728]; NTSR1 (BioGRID) [PMID 33961781]; NUDT16L1 (BioGRID) [PMID 31995728]; NUP107 (BioGRID) [PMID 31995728]; NUP133 (BioGRID) [PMID 31995728]; NUP155 (BioGRID) [PMID 31995728]; NUP160 (BioGRID) [PMID 31995728]; NUP188 (BioGRID) [PMID 31995728]; NUP205 (BioGRID) [PMID 31995728].
LGALS9 interacts with NUP88 (BioGRID) [PMID 31995728]; NUP98 (BioGRID) [PMID 31995728]; OAT (BioGRID) [PMID 31995728]; OCLN (BioGRID) [PMID 31995728]; OPTN (BioGRID) [PMID 34225486]; OSTM1 (IntAct/BioGRID) [PMID 26186194, 28514442, 33961781]; OTUB1 (BioGRID) [PMID 31995728]; P4HB (BioGRID) [PMID 21670307]; PABPC1 (BioGRID) [PMID 31995728]; PABPC4 (BioGRID) [PMID 31995728]; PAICS (BioGRID) [PMID 31995728]; PALS2 (BioGRID) [PMID 31995728]; PARP1 (BioGRID) [PMID 31995728]; PBK (IntAct/BioGRID) [PMID 26186194, 28514442, 33961781]; PC (BioGRID) [PMID 31995728]; PCBP1 (BioGRID) [PMID 31995728]; PCBP2 (BioGRID) [PMID 31995728]; PCCA (BioGRID) [PMID 31995728]; PCCB (BioGRID) [PMID 31995728]; PCDH9 (BioGRID) [PMID 26186194]; PCNA (BioGRID) [PMID 31995728]; PDCD11 (BioGRID) [PMID 31995728]; PDCD6IP (BioGRID) [PMID 31995728]; PDHB (BioGRID) [PMID 31995728]; PDIA3 (BioGRID) [PMID 21670307, 31995728].
LGALS9 interacts with PDIA6 (BioGRID) [PMID 21670307, 31995728]; PEX14 (BioGRID) [PMID 31995728]; PFN1 (BioGRID) [PMID 31995728]; PGAM5 (BioGRID) [PMID 31995728]; PGRMC2 (BioGRID) [PMID 31995728]; PHB1 (BioGRID) [PMID 31995728]; PHB2 (BioGRID) [PMID 31995728]; PHGDH (BioGRID) [PMID 31995728]; PIEZO1 (BioGRID) [PMID 33961781]; PIGT (BioGRID) [PMID 31995728]; PITRM1 (BioGRID) [PMID 31995728]; PKMYT1 (BioGRID) [PMID 31995728]; PLPP2 (BioGRID) [PMID 33961781]; PLS3 (BioGRID) [PMID 31995728]; PLXNA1 (IntAct/BioGRID) [PMID 26186194, 28514442, 33961781]; PMPCB (BioGRID) [PMID 31995728]; PNO1 (BioGRID) [PMID 31995728]; PODXL (IntAct/BioGRID) [PMID 26186194, 28514442, 33961781]; PPIA (BioGRID) [PMID 31995728]; PPP1CC (BioGRID) [PMID 31995728]; PPP2R1A (BioGRID) [PMID 31995728]; PRDX1 (BioGRID) [PMID 31995728]; PRDX2 (BioGRID) [PMID 31995728]; PRDX3 (BioGRID) [PMID 31995728]; PRDX4 (BioGRID) [PMID 31995728].
LGALS9 interacts with PRDX6 (BioGRID) [PMID 31995728]; PRMT1 (BioGRID) [PMID 31995728]; PRMT5 (BioGRID) [PMID 31995728]; PRPF19 (BioGRID) [PMID 31995728]; PRPF8 (BioGRID) [PMID 31995728]; PSMD2 (BioGRID) [PMID 31995728]; PTBP1 (BioGRID) [PMID 31995728]; PTGFRN (IntAct/BioGRID) [PMID 26186194, 28514442, 33961781]; PTPN11 (IntAct/BioGRID) [PMID 26186194, 28514442, 31995728, 33961781]; PTPRA (BioGRID) [PMID 33961781]; PTPRG (BioGRID) [PMID 33961781]; PTPRJ (IntAct/BioGRID) [PMID 26186194, 28514442, 33961781]; PTPRK (IntAct/BioGRID) [PMID 26186194, 28514442, 33961781]; PTRH2 (BioGRID) [PMID 31995728]; PVR (BioGRID) [PMID 31995728, 33961781]; PYGL (BioGRID) [PMID 31995728]; RAB21 (BioGRID) [PMID 31995728]; RAB2A (BioGRID) [PMID 31995728]; RAB7A (BioGRID) [PMID 31995728]; RAB9A (BioGRID) [PMID 31995728]; RALA (BioGRID) [PMID 31995728]; RAN (BioGRID) [PMID 31995728]; RANBP2 (BioGRID) [PMID 31995728]; RAP1A (BioGRID) [PMID 31995728]; RAP2B (BioGRID) [PMID 31995728].
LGALS9 interacts with RARS1 (BioGRID) [PMID 31995728]; RBM28 (BioGRID) [PMID 31995728]; RBM4 (BioGRID) [PMID 31995728]; RCC1 (BioGRID) [PMID 31995728]; RCC2 (BioGRID) [PMID 31995728]; RECQL (BioGRID) [PMID 31995728]; RNF13 (IntAct/BioGRID) [PMID 26186194, 28514442, 35087074]; RPA2 (BioGRID) [PMID 31995728]; RPF2 (BioGRID) [PMID 31995728]; RPL13 (BioGRID) [PMID 31995728]; RPL13A (BioGRID) [PMID 31995728]; RPL14 (BioGRID) [PMID 31995728]; RPL15 (BioGRID) [PMID 31995728]; RPL17 (BioGRID) [PMID 31995728]; RPL18 (BioGRID) [PMID 31995728]; RPL18A (BioGRID) [PMID 31995728]; RPL21 (BioGRID) [PMID 31995728]; RPL22 (BioGRID) [PMID 31995728]; RPL23 (BioGRID) [PMID 31995728]; RPL28 (BioGRID) [PMID 31995728]; RPL29 (BioGRID) [PMID 31995728]; RPL3 (BioGRID) [PMID 31995728]; RPL35A (BioGRID) [PMID 31995728]; RPL4 (BioGRID) [PMID 31995728]; RPL5 (BioGRID) [PMID 31995728].
LGALS9 interacts with RPL6 (BioGRID) [PMID 31995728]; RPL7 (BioGRID) [PMID 31995728]; RPL7A (BioGRID) [PMID 31995728]; RPL8 (BioGRID) [PMID 31995728]; RPL9 (BioGRID) [PMID 31995728]; RPL9P7 (BioGRID) [PMID 31995728]; RPL9P8 (BioGRID) [PMID 31995728]; RPN2 (BioGRID) [PMID 31995728]; RPS11 (BioGRID) [PMID 31995728]; RPS14 (BioGRID) [PMID 31995728]; RPS15A (BioGRID) [PMID 31995728]; RPS16 (BioGRID) [PMID 31995728]; RPS2 (BioGRID) [PMID 31995728]; RPS23 (BioGRID) [PMID 31995728]; RPS28 (BioGRID) [PMID 31995728]; RPS3 (BioGRID) [PMID 31995728]; RPS3A (BioGRID) [PMID 31995728]; RPS4X (BioGRID) [PMID 31995728]; RPS6 (BioGRID) [PMID 31995728]; RPS7 (BioGRID) [PMID 31995728]; RPS8 (BioGRID) [PMID 31995728]; RPS9 (BioGRID) [PMID 31995728]; RPSA (BioGRID) [PMID 31995728]; RRAGB (IntAct/BioGRID) [PMID 26186194, 28514442, 33961781]; RRAGC (IntAct/BioGRID) [PMID 26186194, 28514442, 33961781].
LGALS9 interacts with RRAS2 (BioGRID) [PMID 31995728]; RRP12 (BioGRID) [PMID 31995728]; RSAD2 (BioGRID) [PMID 35087074]; RSL1D1 (BioGRID) [PMID 31995728]; RTCB (BioGRID) [PMID 31995728]; RTRAF (BioGRID) [PMID 31995728]; RUVBL1 (BioGRID) [PMID 31995728]; SCARB2 (BioGRID) [PMID 31995728]; SCFD1 (BioGRID) [PMID 31995728]; SCRIB (BioGRID) [PMID 31995728]; SDCBP (BioGRID) [PMID 31995728]; SEC11A (BioGRID) [PMID 31995728]; SEC23A (BioGRID) [PMID 31995728]; SEC23B (BioGRID) [PMID 31995728]; SEC23IP (BioGRID) [PMID 31995728]; SEC24B (BioGRID) [PMID 31995728]; SEC24C (BioGRID) [PMID 31995728]; SEC24D (BioGRID) [PMID 31995728]; SEC31A (BioGRID) [PMID 31995728]; SEC61B (BioGRID) [PMID 31995728]; SERPINH1 (BioGRID) [PMID 31995728]; SEZ6L2 (BioGRID) [PMID 33961781]; SFPQ (BioGRID) [PMID 31995728]; SFXN1 (BioGRID) [PMID 31995728]; SGPL1 (BioGRID) [PMID 33961781].
LGALS9 interacts with SIGIRR (BioGRID) [PMID 33961781]; SLC12A2 (IntAct/BioGRID) [PMID 26186194, 28514442, 31995728, 33961781]; SLC12A4 (IntAct/BioGRID) [PMID 26186194, 28514442, 33961781]; SLC12A6 (IntAct/BioGRID) [PMID 26186194, 28514442, 31995728, 33961781]; SLC12A7 (IntAct/BioGRID) [PMID 26186194, 28514442, 33961781]; SLC12A9 (BioGRID) [PMID 26186194]; SLC15A4 (IntAct/BioGRID) [PMID 32433612, 33961781]; SLC16A1 (BioGRID) [PMID 31995728]; SLC17A5 (BioGRID) [PMID 33961781]; SLC1A1 (BioGRID) [PMID 33961781]; SLC1A3 (BioGRID) [PMID 31995728, 33961781]; SLC1A4 (BioGRID) [PMID 31995728]; SLC1A5 (BioGRID) [PMID 17353931]; SLC23A2 (BioGRID) [PMID 33961781]; SLC25A1 (BioGRID) [PMID 31995728]; SLC25A10 (BioGRID) [PMID 31995728]; SLC25A11 (BioGRID) [PMID 31995728]; SLC25A13 (BioGRID) [PMID 31995728]; SLC25A24 (BioGRID) [PMID 31995728]; SLC25A3 (BioGRID) [PMID 31995728]; SLC25A4 (BioGRID) [PMID 31995728]; SLC25A5 (BioGRID) [PMID 31995728]; SLC25A6 (BioGRID) [PMID 31995728]; SLC26A2 (BioGRID) [PMID 33961781]; SLC29A1 (BioGRID) [PMID 26186194, 31995728, 33961781].
LGALS9 interacts with SLC2A1 (BioGRID) [PMID 31995728]; SLC30A1 (BioGRID) [PMID 31995728, 33961781]; SLC38A1 (BioGRID) [PMID 31995728]; SLC38A2 (BioGRID) [PMID 31995728]; SLC38A5 (BioGRID) [PMID 33961781]; SLC38A9 (IntAct/BioGRID) [PMID 26186194, 28514442, 33961781]; SLC39A14 (BioGRID) [PMID 31995728]; SLC3A2 (BioGRID) [PMID 31995728]; SLC44A2 (BioGRID) [PMID 33961781]; SLC4A2 (BioGRID) [PMID 31995728]; SLC4A7 (IntAct/BioGRID) [PMID 26186194, 28514442, 31995728, 33961781]; SLC5A6 (BioGRID) [PMID 31995728, 33961781]; SLC6A6 (IntAct/BioGRID) [PMID 26186194, 28514442, 33961781]; SLC7A1 (BioGRID) [PMID 33961781]; SLC7A11 (BioGRID) [PMID 31995728]; SLC7A2 (BioGRID) [PMID 33961781]; SLC7A5 (BioGRID) [PMID 31995728]; SLC9A6 (IntAct/BioGRID) [PMID 26186194, 28514442, 33961781]; SMC2 (BioGRID) [PMID 31995728]; SMC3 (BioGRID) [PMID 31995728]; SMC4 (BioGRID) [PMID 31995728]; SMCHD1 (BioGRID) [PMID 31995728]; SNAP23 (BioGRID) [PMID 31995728]; SND1 (BioGRID) [PMID 31995728]; SNRNP70 (BioGRID) [PMID 31995728].
LGALS9 interacts with SORL1 (IntAct/BioGRID) [PMID 26186194, 28514442, 33961781]; SPCS2 (BioGRID) [PMID 31995728]; SPTAN1 (BioGRID) [PMID 31995728]; SPTBN1 (BioGRID) [PMID 31995728]; SQSTM1 (BioGRID) [PMID 35087074]; SRI (BioGRID) [PMID 31995728]; SRPK1 (BioGRID) [PMID 31995728]; SSR4 (BioGRID) [PMID 31995728]; SSRP1 (BioGRID) [PMID 31995728]; ST13 (BioGRID) [PMID 31995728]; STOML2 (BioGRID) [PMID 31995728]; STX12 (BioGRID) [PMID 31995728]; STXBP3 (BioGRID) [PMID 31995728]; SURF4 (BioGRID) [PMID 31995728]; SUSD5 (BioGRID) [PMID 26186194]; SYNCRIP (BioGRID) [PMID 31995728]; TAGLN2 (BioGRID) [PMID 31995728]; TARS1 (BioGRID) [PMID 31995728]; TBC1D15 (BioGRID) [PMID 31995728]; TECR (BioGRID) [PMID 31995728]; TEX264 (BioGRID) [PMID 31995728]; TFCP2 (BioGRID) [PMID 31995728]; TFG (BioGRID) [PMID 31995728]; TFRC (BioGRID) [PMID 31995728]; TIA1 (BioGRID) [PMID 31995728].
LGALS9 interacts with TLN1 (BioGRID) [PMID 31995728]; TMED10 (BioGRID) [PMID 31995728]; TMEM192 (BioGRID) [PMID 31995728]; TMEM209 (BioGRID) [PMID 31995728]; TMEM33 (BioGRID) [PMID 31995728]; TMEM63A (BioGRID) [PMID 33961781]; TMEM63B (BioGRID) [PMID 33961781]; TMLHE (BioGRID) [PMID 31995728]; TMX1 (BioGRID) [PMID 31995728]; TNPO1 (BioGRID) [PMID 31995728]; TOMM22 (BioGRID) [PMID 31995728]; TOMM40 (BioGRID) [PMID 31995728]; TOP1 (BioGRID) [PMID 31995728]; TOP2A (BioGRID) [PMID 31995728]; TOP2B (BioGRID) [PMID 31995728]; TRIM25 (BioGRID) [PMID 31995728]; TRMT10C (BioGRID) [PMID 31995728]; TRPM4 (BioGRID) [PMID 33961781]; TSG101 (BioGRID) [PMID 31995728]; TSPAN3 (IntAct/BioGRID) [PMID 28514442, 33961781]; TUFM (BioGRID) [PMID 31995728]; TXN (BioGRID) [PMID 31995728]; UBA1 (BioGRID) [PMID 31995728]; UBC (BioGRID) [PMID 31995728]; UFSP2 (BioGRID) [PMID 31995728].
LGALS9 interacts with UPF1 (BioGRID) [PMID 31995728]; UQCRC1 (BioGRID) [PMID 31995728]; UQCRC2 (BioGRID) [PMID 31995728]; URB1 (BioGRID) [PMID 31995728]; USO1 (BioGRID) [PMID 31995728]; USP11 (BioGRID) [PMID 36490346]; USP39 (BioGRID) [PMID 26344197]; USP7 (BioGRID) [PMID 31995728]; USP9X (BioGRID) [PMID 31995728]; VAMP7 (BioGRID) [PMID 31995728]; VCL (BioGRID) [PMID 31995728]; VCP (BioGRID) [PMID 31995728]; VDAC3 (BioGRID) [PMID 31995728]; VIM (BioGRID) [PMID 31995728]; VPS35 (BioGRID) [PMID 31995728]; WDR18 (BioGRID) [PMID 31995728]; WDR43 (BioGRID) [PMID 31995728]; WDR6 (BioGRID) [PMID 31995728]; XPO1 (BioGRID) [PMID 31995728]; YBX1 (BioGRID) [PMID 31995728]; YIPF5 (BioGRID) [PMID 31995728]; YWHAB (BioGRID) [PMID 31995728]; YWHAE (BioGRID) [PMID 31995728]; YWHAQ (BioGRID) [PMID 31995728]; YWHAZ (BioGRID) [PMID 31995728].
LGALS9 interacts with ZER1 (IntAct/BioGRID) [PMID 26186194, 28514442, 33961781]; ZNF768 (BioGRID) [PMID 31995728].